RNVU1-6 (Homo sapiens): relations recorded in curated interaction databases

RNVU1-6 interacts with TRIM25 (BioGRID) [PMID 29117863].